Organism: Homo sapiens
Source: Probes & Drugs

Targets (12):
- ALDH1A1 (aldehyde dehydrogenase 1 family member A1): biochemical pActivity 4.55
- CA1 (carbonic anhydrase 1): biochemical pActivity 6.5
- CA2 (carbonic anhydrase 2): biochemical pActivity 6.38
- CFTR (CF transmembrane conductance regulator): biochemical pActivity 4.18
- GAA (alpha glucosidase): biochemical pActivity 4.5
- GLA (galactosidase alpha): biochemical pActivity 4.5
- GOPC (golgi associated PDZ and coiled-coil motif containing): biochemical pActivity 4.18
- HPGD (15-hydroxyprostaglandin dehydrogenase): biochemical pActivity 4.5
- IMPA1 (inositol monophosphatase 1): biochemical pActivity 4.95
- KDM4E (lysine demethylase 4E): biochemical pActivity 4.55
- MAPT (microtubule associated protein tau): biochemical pActivity 4.75
- RORC (RAR related orphan receptor C): biochemical pActivity 4.7

Compound: MLS-573151
